Organism: Rattus norvegicus
Source: Rat Genome Database disease ontology annotations
Evidence codes: IAGP association of genotype and phenotype; ISO sequence orthology

Genes annotated directly (6):
- Hba-a2: ISO from OMIM; ISO from ClinVar PMID:1062801; ISO from CTD PMID:15182556; 2 more | severity, ISO PMID:9604545
- Gpx1 (glutathione peroxidase 1): ISO PMID:24577940
- Hp (haptoglobin): ISO PMID:16760505
- Hbb-b1 (hemoglobin, beta adult major chain): ISO from ClinVar PMID:11186258; ISO PMID:14555303
- Hba-a3: ISO from ClinVar PMID:10602170
- Hba-a1: IAGP PMID:14555303; ISO from OMIM; ISO from ClinVar PMID:10569720; 5 more | severity, ISO PMID:9604545

Further genes annotated to more specific terms (77):
Aars2 Acta1 Adamts3 Alb Arid1a Arid1b Arsl Ascc1 Atrx Calcrl Cbl Ccbe1 Cdan1 Cdc42 Cftr Chrna1 Cln5 Col1a1 Ctsa Dhcr24 Dnah14 Ehbp1l1 Ephb4 Fen1 Flt4
Flvcr1 Foxc2 Foxp3 Fzd6 Galnt14 Gba1 Gldn Gusb Hras Kif19 Lars2 Lbr Lztr1 Mdfic Mgat2 Mocs3 Mybphl Myo18a Myom1 Myrf Neb Neu1 Nkx2-5 Notch2 Nsd1
Pafah1b1 Piezo1 Prkar1a Prpf19 Ptpn11 Rapsn Rit1 Rock2 Ryr1 Ryr3 Sec23b Serpina11 Sftpa1 Shoc2 Slc12a1 Slc17a5 Slc26a3 Smarcb1 Sos1 Sufu Svopl Thsd1 Tk2 Trio Ubn1
Vps13d Wdr44

Disease: alpha thalassemia
A thalassemia involving the genes HBA1and HBA2 hemoglobin genes.
Identifier: DOID:1099
Synonyms: alpha thalassaemia; alpha-thalassemia and related diseases; alpha-Thalassemias; A-Thalassemia
Parent terms: is a thalassemia
Child terms with annotated genes: alpha thalassemia-X-linked intellectual disability syndrome (1); hemoglobin H disease (2); alpha-thalassemia myelodysplasia syndrome (1); Alpha-Thalassemia 2 (3); Hydrops Fetalis (78)
